# all-trans-retinyl-palmitate hydrolase, 11-cis retinol forming activity

Organism: Rattus norvegicus
Source: Gene Ontology annotations
Aspect: molecular function
Evidence codes: IEA electronic annotation; ISO sequence orthology; ISS sequence or structural similarity

Catalysis of the reaction: H2O + all-trans-retinyl palmitate = 11-cis-retinol + H+ + palmitate.

Genes annotated directly (1):
- Rpe65 (retinoid isomerohydrolase RPE65): enables, ISS; IEA; ISO

Identifier: GO:0052884
Parent terms: is a retinyl-palmitate esterase activity
